# actin modification

Organism: Mus musculus
Source: Gene Ontology annotations
Aspect: biological process
Evidence codes: ISO sequence orthology; ISS sequence or structural similarity

Covalent modification of an actin molecule.

Genes annotated directly (2):
- Naa80 (N(alpha)-acetyltransferase 80, NatH catalytic subunit): involved in, ISS; ISO
- Setd3 (SET domain containing 3): involved in, ISO

Further genes annotated to more specific terms (1):
Trim32

Identifier: GO:0030047
Parent terms: is a actin cytoskeleton organization; is a protein modification process
Child terms with annotated genes: actin ubiquitination (1)
